presumptive atrioventricular canal
Danio rerio, ZFIN single-gene phenotypes, by affected structure or process

Portion of tissue that is part of the heart tube and will become the atrioventricular canal.

Identifier: ZFA:0001723
Parent terms: is a anatomical entity; is a portion of tissue; part of heart tube
Aspect: zebrafish anatomy

Genes whose perturbation gives this phenotype (1):
- rock2a (rho-associated, coiled-coil containing protein kinase 2a): (cell 3-D shape) s843Tg + MO4-rock2a ZDB-PUB-180722-18
